# osteoclast maturation

Organism: Sus scrofa
Source: Gene Ontology annotations
Aspect: biological process
Evidence codes: IEA electronic annotation

A developmental process, independent of morphogenetic (shape) change, that is required for an osteoclast cell to attain its fully functional state. An osteoclast is a specialized phagocytic cell associated with the absorption and removal of the mineralized matrix of bone tissue, and which typically differentiates from monocytes.

Genes annotated directly (1):
- P2RX5 (purinergic receptor P2X 5): involved in, IEA

Identifier: GO:0036179
Parent terms: is a cell maturation; part of osteoclast development
